Organism: Homo sapiens
Source: ChEA3 tissue library, liver
Content: genes co-expressed with the factor in samples of this tissue

Co-expressed genes (300):
SGO1, NME2, TOMM40, CTD-2116N17.1, IK, CDC123, TUBA1B, ADSL, NUP37, HSPA14, OIP5, CLSPN, BRIX1, PPM1G, PRMT5, MRPS9, CCDC86, PHB1, MYG1, FEN1, SSRP1, RAD51, RFC4, GINS4, CDC45,
RP3-461F17.3, KIF2C, DNAJC9, SUV39H1, CHRNA5, CDC6, CENPN, CNOT10, NME1, AURKA, TRAIP, BIRC5, NOP14, E2F4, PARP1, MCM3, ODF2, RAN, KTI12, MRPS2, FAM216A, CDC25A, NOL10, CCNF, BMS1,
NIFK, NCAPH, MCM7, NOB1, UTP4, KNOP1, C5orf34, NOL12, GINS2, NPM1, UTP14A, MRGBP, FKBP4, EXO1, MTFR2, CDT1, TROAP, RUVBL1, CCNB2, TUBG1, KPNA2, CCT4, RPS10, ESCO2, TAF1A,
PLK1, CCT7, SKA3, RNASEH2A, KIF4A, RACGAP1, DTL, TPX2, CDC20, HNRNPU, PSMC3IP, PPIH, LYAR, MYBL2, MCM4, CCNQ, MED27, CHAF1A, RRM1, CDCA4, ORC1, EXOSC2, KNSTRN, AUNIP, CWF19L1,
GTSE1, RPL19, POLR1H, PAX9, CCT5, RRM2, PSMD7, PCLAF, HAUS2, EFTUD2, DDN, ALYREF, CDCA8, AC011043.2, AC011841.1, RCC1, PCNA, ATG101, THUMPD3, DSCC1, RPL12, RFC3, LRP8, NUP93, HASPIN,
GINS1, GRPEL2, UBE2T, CCT6A, MCM5, BRI3BP, RP11-423H2.1, KIF23, NUP107, RP11-55J15.2, RPLP0P6, TTC4, RPL23AP2, TSR1, FBL, PIF1, LMNB1, NCAPD2, GPN1, RPL14, KIF18B, MCM2, HOXA4, NUCLEOLIN, PRC1,
GMPS, CYP27B1, MAD2L1, DHX57, MIS18A, RRP1, TTF2, CDK4, ZWINT, MCM10, TICRR, PTTG1, AATF, CENPA, SNRPA, FAM86C1P, NCAPG, SNF8, YBX1, RPLP0, TEDC2, CCNB1, RRP9, PRIM2, MED6,
PTMA, HMMR, ASF1B, BMS1P22, CSNK2A1, EZH2, WARS2, RPSA, TYMS, ZNF174, RUMY2, SUPT16H, CENPM, TWNK, NDC80, EEF2KMT, BEND3P1, UHRF1, GINS3, HJURP, RPL13AP25, UCK2, SNRPB, POC1A, RAD54L,
FAM86EP, DONSON, PALB2, FADD, LRRC59, L3MBTL2, SLC25A1P5, PABPC4, BUB1B, NVL, XRCC6, NUSAP1, ARIH2, APEX2, CDCA3, PCBP1, EXOSC10, EME1, NLE1, SASS6, IMPDH2, KCNK15, SHCBP1, RIOX1, TYW3,
WDR76, NUDT1, ZWILCH, ABCF2, NEK2, RPL6, EIF5A, MSH2, CKS1B, TRIP13, IQCC, HNRNPAB, CENPH, KIFC1, RECQL4, ILF2, DUXAP9, COPS3, RPS17, CCT3, MED8, RFWD3, SPIN4, RPL7L1, ANKRD18B,
RUMY4, GTF3C5, UBE2S, DNAJC7, NOLC1, FANCI, TMEM209, CDC7, RPS3, DNAAF4, DBF4, ARHGAP11A, TOP2A, NUF2, CENPW, MND1, MOCS3, STAM, TUBA1C, SF3A3, SLC25A19, DUXAP8, DNMT1, OVCA2, PES1,
SLC25A51, TMEM231, CCT8, EXO5, CASP8AP2, AP4B1, RP11-564D11.3, CENPBD1P, SHQ1, VMA12, PSMG3, CCDC34, CHAF1B, RAD51AP1, NOP2, DUS2, TONSL, WASHC2EP, GLE1, EMG1, BRCA1, POLA2, SLC16A6P1, RP11-145E5.5, CSPG4P10

Transcription factor: PA2G4 (proliferation-associated 2G4)
